# decreased urine sodium level

Organism: Mus musculus
Source: Mouse Genome Informatics, Mammalian Phenotype annotations of single-gene genotypes

lower than normal amount of sodium in the urine

Genes whose perturbation gives this phenotype (31):
- Adamts1 (ADAM metallopeptidase with thrombospondin type 1 motif 1): Adamts1<tm1Hku>/Adamts1<tm1Hku> PMID:10811842
- Adcy6 (adenylate cyclase 6): Adcy6<tm1Yich>/Adcy6<tm1Yich> PMID:20466003; Adcy6<tm2Yich>/Adcy6<tm2Yich> PMID:20466003
- Agt (angiotensinogen): Agt<tm1Afu>/Agt<tm1Afu> PMID:9507198
- Akr1b1 (aldo-keto reductase family 1 member B): Akr1b1<tm1Skc>/Akr1b1<tm1Skc> PMID:10913167
- Aqp1 (aquaporin 1): Aqp1<tm1Ask>/Aqp1<tm1Ask> PMID:9468475
- Bsnd (barttin CLCNK type accessory beta subunit): Bsnd<tm1.1Suc>/Bsnd<tm1.1Suc> PMID:21593186
- Clcn2 (chloride channel, voltage-sensitive 2): Clcn2<em1Uis>/Clcn2<+> PMID:31727896
- Cltrn (collectrin, amino acid transport regulator): Cltrn<tm1Thu>/Y PMID:16985211
- Col4a4 (collagen, type IV, alpha 4): Col4a4<m1H>/Col4a4<m1H> PMID:31892712
- cri (cribriform degeneration): cri/cri
- Cybb (cytochrome b-245, beta polypeptide): Cybb<tm1Din>/Y PMID:18596078
- Cyp2c23 (cytochrome P450, family 2, subfamily c, polypeptide 23): Cyp2c23<Gt(OST85045)Lex>/Cyp2c23<Gt(OST85045)Lex> PMID:22184322
- Drd3 (dopamine receptor D3): Drd3<tm1Dac>/Drd3<tm1Dac> PMID:9691085
- Guca2b (guanylate cyclase activator 2b): Guca2b<tm1Lorz>/Guca2b<tm1Lorz> PMID:14561709
- Hsd11b2 (hydroxysteroid 11-beta dehydrogenase 2): Hsd11b2<tm1Yko>/Hsd11b2<tm1Yko> PMID:10074485
- Mas1 (MAS1 proto-oncogene, G protein-coupled receptor): Mas1<tm1Bdr>/Mas1<tm1Bdr> PMID:19262461
- Pou3f3 (POU domain, class 3, transcription factor 3): Pou3f3<urehr2>/Pou3f3<urehr2> PMID:17264314
- Ptger1 (prostaglandin E receptor 1 (subtype EP1)): Ptger1<tm1Matb>/Ptger1<tm1Matb> PMID:17710229
- Sctr (secretin receptor): Sctr<tm1Bkcc>/Sctr<tm1Bkcc> PMID:17283064
- Slc12a1 (solute carrier family 12, member 1): Slc12a1<urehr3>/Slc12a1<urehr3> PMID:17264314
- Slc12a3 (solute carrier family 12, member 3): Slc12a3<tm1Ges>/Slc12a3<tm1Ges> PMID:20389022
- Slc4a11 (solute carrier family 4, sodium bicarbonate transporter-like, member 11): Slc4a11<tm1.1Jrcy>/Slc4a11<tm1.1Jrcy> PMID:23942972
- Spp1 (secreted phosphoprotein 1): Spp1<tm1Blh>/Spp1<tm1Blh> PMID:17898038
- Stk39 (serine/threonine kinase 39): Stk39<tm1.2Slin>/Stk39<tm1.2Slin> PMID:20813865
- Tgfb1 (transforming growth factor, beta 1): Tgfb1<tm1Mki>/Tgfb1<tm1Mki> PMID:23503843
- Umod (uromodulin): Umod<Urehd1>/Umod<+> PMID:17264314; Umod<urehr4>/Umod<urehr4> PMID:17264314
- Upk2 (uroplakin 2): Upk2<tm1Tsun>/Upk2<tm1Tsun> PMID:15611339
- urehr1: urehr1/urehr1 PMID:17264314
- Vav2 (vav guanine nucleotide exchange factor 2): Vav2<tm1Tnr>/Vav2<tm1Tnr> PMID:17202406
- Vav3 (vav guanine nucleotide exchange factor 3): Vav3<tm1Xrb>/Vav3<tm1Xrb> PMID:16767097
- Wnk1 (WNK lysine deficient protein kinase 1): Wnk1<tm2Cihu>/Wnk1<tm2Cihu> PMID:21131289

Identifier: MP:0006317
Synonyms: decreased sodium excretion; reduced sodium excretion; reduced urine sodium level
Parent terms: is a abnormal urine sodium level
